Organism: Caenorhabditis elegans
Source: WormEnrichr library GO Molecular Function AutoRIF
Set type: genes linked to the term through PubMed papers that mention both

Genes (50):
- str-2 (Serpentine receptor class r-10)
- chw-1 (CHp/Wrch Rho-like protein homolog)
- mod-1 (Serotonin-gated chloride channel mod-1)
- gbas-1 (G-protein alpha subunit activating protein gbas-1)
- goa-1 (Guanine nucleotide-binding protein G(o) subunit alpha)
- ser-3 (G-protein coupled receptors family 1 profile domain-containing protein)
- npr-1 (Neuropeptide receptor npr-1)
- daf-2 (Insulin-like receptor subunit beta;Protein kinase domain-containing protein;receptor protein-tyrosine kinase)
- acr-2 (Acetylcholine receptor subunit beta-type acr-2)
- avr-14 (Ig-like domain-containing protein;Neurotransmitter-gated ion-channel ligand-binding domain-containing protein)
- F46C5.9 (WD_REPEATS_REGION domain-containing protein)
- ser-6 (G-protein coupled receptors family 1 profile domain-containing protein)
- mpz-1 (PDZ domain-containing protein)
- cam-1 (Tyrosine-protein kinase receptor cam-1)
- gpa-7 (Guanine nucleotide-binding protein alpha-7 subunit)
- egl-3 (Neuroendocrine convertase 2)
- hif-1 (Hypoxia-inducible factor 1;PAS domain-containing protein)
- che-3 (Cytoplasmic dynein 2 heavy chain 1)
- gcy-33 (Soluble guanylate cyclase gcy-33;guanylate cyclase)
- ptp-1 (Tyrosine-protein phosphatase 1)
- nca-2 (Ion transport domain-containing protein)
- mgl-2 (G-protein coupled receptors family 3 profile domain-containing protein)
- lin-18 (Inactive tyrosine-protein kinase RYK)
- mgl-1 (G-protein coupled receptors family 3 profile domain-containing protein;putative metabotropic glutamate receptor mgl-1)
- dop-3 (Dopamine receptor 3)
- grk-2 (G protein-coupled receptor kinase 2)
- unc-77 (Sodium leak channel NALCN)
- dop-4 (Dopamine receptor 4)
- ric-8 (Chaperone ric-8;Synembryn;Synembryn-A)
- daf-16 (Forkhead box protein O)
- tax-2 (Cyclic nucleotide-binding domain-containing protein)
- lin-17 (Frizzled-4)
- nrfl-1 (Na(+)/H(+) exchange regulatory cofactor-like protein nrfl-1)
- aak-2 (5'-AMP-activated protein kinase catalytic subunit alpha-2)
- glr-1 (Glutamate receptor 1)
- gpa-3 (Guanine nucleotide-binding protein alpha-3 subunit)
- dop-2 (Dopamine receptor 2)
- gplb-1 (Glycoprotein hormone subunit beta domain-containing protein)
- npr-9 (Galanin-like G-protein coupled receptor npr-9)
- vang-1 (Vang-like protein)
- unc-7 (Innexin;Innexin unc-7)
- ins-6 (putative insulin-like peptide beta-type 5)
- daf-28 (uncharacterized protein)
- vem-1 (Protein vem-1)
- daf-7 (Dauer larva development regulatory growth factor daf-7)
- mgl-3 (G-protein coupled receptors family 3 profile domain-containing protein)
- ser-5 (G-protein coupled receptors family 1 profile domain-containing protein)
- gcy-35 (Guanylate cyclase domain-containing protein;Soluble guanylate cyclase gcy-35)
- fshr-1 (G-protein coupled receptors family 1 profile domain-containing protein)
- gpa-2 (Guanine nucleotide-binding protein alpha-2 subunit)

Set: G-protein coupled receptor activity (GO:0004930)
